Set: secretory
Species: Homo sapiens
Database: Harmonizome dataset GeneRIF Biological Term Annotations
Set type: biological term
Association: gene-biological term associations from literature-supported statements describing functions of genes
Measurement: association by literature curation

Genes (433):
GSDMB, TMED2, RPS6KA5, MYC, PLA2G10, PLA2G4A, LMNA, PID1, CTTN, PIGR, FLOT1, CCL5, ADIPOQ, SCG2, SSTR4, PRKD2, SPRED2, ARF1, ICA1, GPX7, ASPSCR1, SMOC1, SLC12A2, CIDEB, FASLG,
GPR132, CCN2, NUCB2, MYO5A, CLU, SVBP, PRDX4, STX6, AQP5, ATP11B, APOB, TP63, ITSN1, RAB1B, LMAN1, TPSAB1, SLC9A7, TRAF7, TNF, VCP, TGFB1, EPOR, NTRK3, MYRIP, ITGB1,
CXCL8, AFTPH, MUC4, MFGE8, GJA1, SYT1, S100A9, HSD17B2, TFG, KRT13, ITGAM, PIP, GSN, CHRNA7, MAPK3, ARF4, HTR4, LEP, TNFRSF11B, TAC1, RBP3, CANX, ALOX15, TYR, AQP12A,
ELANE, ATOH1, TLR2, F2RL1, SERPINB2, PLA2G5, PPIB, FN1, TRPV4, STAT3, ITGA2, PGRMC1, FAM20C, ITGB3, NCK1, PHGDH, IFNG, HEXA, APOA4, CTLA4, HMGB1, SYNRG, APLN, APP, GH1,
SYTL1, MRC1, SENP1, SCAMP5, SCGB1A1, TFRC, DAB2, GNLY, GLRX, RB1, LYZ, TRPC5, ERP44, KLF2, DHRSX, DCC, SPINK1, PANX3, ISG15, MAPK14, GNAS, GOLM1, MMP7, DSTN, APLNR,
NOTCH3, PPARGC1A, ITGAV, ESR2, SCGB2A2, INPP5B, TRPC1, RAB13, ATP2C1, SGK1, JAKMIP2, MTNR1A, PRSS1, INHBA, HCN1, RRBP1, SFTPD, NOS2, BDNF, VAMP7, GBF1, VIM, BAG1, ICAM1, AGTR2,
MMP2, HGF, CTSB, MAL2, TP53, MON1A, SLC30A2, SORT1, VAMP4, VWF, CREB3L2, OS9, FAM20A, SERPINA1, PTPN2, PI3, CDK5, CYP3A7, SEC13, PDGFA, IL10, BCL2, MUC2, LIF, PRG2,
EGFR, GOLGA3, RANBP2, CLPS, CASR, NOX4, SLC39A9, VASH1, TPD52, SIGLEC5, IL2, WNK1, CD1D, ELK1, EBAG9, ATP1B1, CD82, BACE1, AZU1, AR, UBQLN1, STX4, CYP19A1, BEST1, PRKD1,
MAPK1, SYT2, CA12, VDR, NRP2, RHOQ, ORAI1, PDIA2, INSL3, CCDC134, KCNJ11, NOS1, SLC4A2, IL21, CLEC7A, PI16, IL6, IAPP, NPPB, CCND1, ANXA6, CREB3L1, MUC1, RXFP1, KCNE1,
ST14, STXBP2, KCNA2, SRD5A2, CST3, SEC61A1, MTMR6, SPPL2B, STK16, LIFR, SKP2, CRISP3, GDI1, ETV6, NAPEPLD, IHH, IL4, IL1B, RAB2A, MANEA, ATP6V0A2, MAVS, CHGB, MSLN, HCRT,
JAK2, MISO1, COMT, INHA, GGA1, KLF4, SPPL3, EHD3, AZIN2, AP1AR, TPST1, HTT, MPPE1, TSG101, PIN1, CSN3, SPP1, SYTL4, ATP2A2, DIPK2A, UNC13D, IGF1R, GZMA, RNU1-4, DMBT1,
LRG1, NRXN1, TNFRSF1A, LMAN1L, PTEN, PTPRN2, PRNP, MMP9, SDC1, LEPR, ILF3, F7, ADAM17, IL1R1, CPA3, APOD, CGB3, PREP, ITGA5, ALPL, CST7, PIK3CG, FURIN, SDF4, CX3CR1,
SRGN, SUMF1, PSCA, SOD1, COLGALT1, SNCA, AREG, LMAN2, DNAJC10, ESR1, KCNQ1, DIPK2B, CDK5R1, PLIN2, OGN, PSEN1, CTNNB1, MMP1, ERN1, MAOA, RAB27A, GDF15, CTSS, KAZALD1, IGF1,
CORIN, TARDBP, AHCYL1, AQP4, MSI1, OPTN, DAG1, SSTR5, PICALM, CA9, CFL1, GCK, PLA2G3, GOLPH3, ERO1A, CLCN4, MUC6, TCF7L2, PTPN9, SNAPIN, CFTR, AGER, NCSTN, SYTL2, RAB3D,
MME, DFFA, SLPI, RAB7A, CCNE1, CXCR2, HOXA10, MYO5C, VEGFA, ABCA1, PRKCA, MT-TL1, CTSG, SHBG, GIP, CMTM5, PLA2R1, NTN1, SLC22A4, PLA2G2D, ECPAS, PANX1, GMIP, SEC23B, SPTBN2,
FGF2, FFAR1, STAB1, ABCC4, EDN1, SERPINE2, STIM1, GAB2, PPARG, HYOU1, CERT1, FUT9, SHH, TFF3, PLA2G12A, ELL2, MIR506, CTSD, CYP3A4, PGRMC2, ANXA2, IFNB1, TXN, TAC3, SFTA2,
GHR, ECM1, ITGB2, CHGA, JAGN1, CXCR1, SLC22A8, CDKN2A, MARCKS, TOR1A, SHOX, PAX8, PPY, RTN3, PLA2G2A, UCN, IL1RN, NPC1, RAB34, INS, CD44, FBP1, KISS1, RAB27B, PTPRN,
A1BG, ARHGAP32, SPINT1, OMD, MYO6, GCG, IL15, MAPK8
